Curated Gene Ontology annotations of one organism
Evidence codes: IDA direct assay

defense response to fungus (biological process, GO:0050832)
- P86168 (Colutellin-A): involved in, IDA PMID:18599825

negative regulation of interleukin-2 production (biological process, GO:0032703)
- P86168: involved in, IDA PMID:18599825

extracellular region (cellular component, GO:0005576)
- P86168: located in, IDA PMID:18599825

Organism: Colletotrichum dematium
